spliceosomal complex
Homo sapiens, Harmonizome dataset COMPARTMENTS Curated Protein Localization Evidence Scores

Any of a series of ribonucleoprotein complexes that contain RNA and small nuclear ribonucleoproteins (snRNPs), and are formed sequentially during the splicing of a messenger RNA primary transcript to excise an intron. (Gene Ontology, GO_0005681)

Set type: cellular component
Association: protein-cellular component associations by integrating evidence from manual literature curation
Measurement: association by literature curation

Genes (147):
BCAS2, RBMX, ALYREF, AQR, CDC40, SNRPA1, SLU7, LSM2, DDX41, PPIL1, ESS2, WDR83, ZCCHC8, RBM5, RNPC3, PPWD1, RALY, RBM8A, HNRNPH1, HNRNPH3, PRPF19, SNRNP70, DHX38, DHX35, PHF5A,
DDX23, CWC15, EFTUD2, ZRSR2, FRG1, SF3A3, HNRNPA2B1, PABPC1, CTNNBL1, GCFC2, HNRNPDL, SF3B5, SF3B4, SF3B1, SF3B2, CWC27, CWC22, SF3A2, SF3A1, ADAR, SRSF1, SF3B3, SNRPN, SNRPB, SNRPF,
SNRPG, SNRPE, U2AF1, RAB43, EIF4A3, PPIL3, GPATCH1, LSM3, HNRNPF, UPF1, PNN, SNW1, CDC5L, SRRM1, SRRM2, PRP4K, SNRNP200, HNRNPR, RBMXL1, MAGOH, HNRNPU, ISY1, HNRNPC, XAB2, SYF2,
MTREX, HNRNPM, HNRNPK, CACTIN, DHX8, RBM22, SNRPB2, YBX1, SNRPD1, SNRPD2, DDX5, SNRPD3, SYNCRIP, SART1, PLRG1, SNRNP40, TXNL4A, HNRNPA3, PRPF8, PRPF3, PRPF4, PPIE, CRNKL1, PRPF6, HNRNPA1,
TFIP11, U2AF2, SNRNP35, ZCRB1, IVNS1ABP, ZMAT5, SNRPA, SMNDC1, SNRNP48, SNRNP25, PDCD7, API5, DDX39B, PRPF18, SF1, DHX15, LSM4, USP39, SREK1, TTF2, PRPF38A, PRPF38B, HSPA8, LSM6, SNU13,
LSM5, SUGP1, PPIH, LGALS3, PRPF31, AKAP17A, LSM7, RBM17, U2AF1L4, HNRNPA1L2, WBP4, SCAF8, PPP1R8, RBM28, NAA38, RBM25, PTBP2, SRSF2, RHEB, WAC, SNRPC, TXNL4B
